# ACITRETIN

Organism: Homo sapiens
Source: Harmonizome dataset DGIdb Drug Targets 2026
Set type: drug
Association: protein-drug associations by data aggregation and curation
Measurement: association by data aggregation

Genes (16):
- RXRG (retinoid X receptor gamma)
- RXRB (retinoid X receptor beta)
- IL1B (interleukin 1 beta)
- RARA (retinoic acid receptor alpha)
- RARB (retinoic acid receptor beta)
- RARG (retinoic acid receptor gamma)
- STAT3 (signal transducer and activator of transcription 3)
- RAPGEF4 (Rap guanine nucleotide exchange factor 4)
- RXRA (retinoid X receptor alpha)
- KAT2A (lysine acetyltransferase 2A)
- PLK1 (polo like kinase 1)
- USP1 (ubiquitin specific peptidase 1)
- KDM4A (lysine demethylase 4A)
- MAPT (microtubule associated protein tau)
- GMNN (geminin DNA replication inhibitor)
- VDR (vitamin D receptor)

Link: https://dgidb.org/results?searchType=drug&searchTerms=ACITRETIN
